Organism: Caenorhabditis elegans
Source: Alliance of Genome Resources disease annotations
Evidence codes: IEA electronic annotation

Associated genes (2):
- dhp-1: implicated via orthology, IEA based on DPYS (Hsa)
- dhp-2: implicated via orthology, IEA based on DPYS (Hsa)

Disease: dihydropyrimidinase deficiency
A pyrimidine metabolic disorder characterized by a defect in the degradation of uracil and thymine resulting in elevated levels of 5,6-dihydrouracil and 5,6-dihydrothymine in urine that has material basis in homozygous or compound heterozygous mutation in the DPYS gene on chromosome 8q22.3.
Identifier: DOID:0111629
Synonyms: DIHYDROPYRIMIDINURIA; DPH deficiency; DPYSD; DPYS deficiency; DPYS-RELATED CONDITION; DPYS-RELATED DISORDERS
Parent terms: is a autosomal recessive disease; is a pyrimidine metabolic disorder
